# Brain_Terragni08_83genes

Organism: Homo sapiens
Source: GeneSigDB
Tissue: Brain
Study organism: Human
Platform: OPERON_HUMANv2
Source paper: PMID 18226221, Table11

Table 1: Gene expression changes after 2 and 4 hours of PI 3-kinase inhibition

Genes (64):
- AMD1 (adenosylmethionine decarboxylase 1)
- AMIGO2 (adhesion molecule with Ig like domain 2)
- APOLD1 (apolipoprotein L domain containing 1)
- ATP13A3 (ATPase 13A3)
- BAG2 (BAG cochaperone 2)
- BCL6 (BCL6 transcription repressor)
- BDNF (brain derived neurotrophic factor)
- BTG1 (BTG anti-proliferation factor 1)
- CCL2 (C-C motif chemokine ligand 2)
- CCN2 (cellular communication network factor 2)
- CCND1 (cyclin D1)
- CCNG2 (cyclin G2)
- CLK1 (CDC like kinase 1)
- CYP1B1 (cytochrome P450 family 1 subfamily B member 1)
- DCK (deoxycytidine kinase)
- DIO2 (iodothyronine deiodinase 2)
- DKK1 (dickkopf Wnt signaling pathway inhibitor 1)
- EDN1 (endothelin 1)
- F3 (coagulation factor III, tissue factor)
- FGF2 (fibroblast growth factor 2)
- FST (follistatin)
- G0S2 (G0/G1 switch 2)
- GABPB2 (GA binding protein transcription factor subunit beta 2)
- GADD45B (growth arrest and DNA damage inducible beta)
- GBP1 (guanylate binding protein 1)
- GBP3 (guanylate binding protein 3)
- GLIPR1 (GLI pathogenesis related 1)
- GPR19 (G protein-coupled receptor 19)
- GRIK1 (glutamate ionotropic receptor kainate type subunit 1)
- ID1 (inhibitor of DNA binding 1)
- IGFBP5 (insulin like growth factor binding protein 5)
- IL7R (interleukin 7 receptor)
- INKA2 (inka box actin regulator 2)
- IRF7 (interferon regulatory factor 7)
- KIF1B (kinesin family member 1B)
- KLF6 (KLF transcription factor 6)
- KLHL24 (kelch like family member 24)
- LTV1 (LTV1 ribosome biogenesis factor)
- MAT2A (methionine adenosyltransferase 2A)
- MMP3 (matrix metallopeptidase 3)
- MSMO1 (methylsterol monooxygenase 1)
- MT1E (metallothionein 1E)
- NAV3 (neuron navigator 3)
- NCOA7 (nuclear receptor coactivator 7)
- NTF3 (neurotrophin 3)
- NXT1 (nuclear transport factor 2 like export factor 1)
- PAK1IP1 (PAK1 interacting protein 1)
- PCMTD1 (protein-L-isoaspartate (D-aspartate) O-methyltransferase domain containing 1)
- PHLDA1 (pleckstrin homology like domain family A member 1)
- PLAU (plasminogen activator, urokinase)
- PNPLA8 (patatin like domain 8, phospholipase A2)
- PPIF (peptidylprolyl isomerase F)
- PTRH2 (peptidyl-tRNA hydrolase 2)
- PTX3 (pentraxin 3)
- RGS20 (regulator of G protein signaling 20)
- RSRP1 (arginine and serine rich protein 1)
- STC2 (stanniocalcin 2)
- STK31 (serine/threonine kinase 31)
- TAF9 (TATA-box binding protein associated factor 9)
- TNFRSF11B (TNF receptor superfamily member 11b)
- TRIM16 (tripartite motif containing 16)
- TSLP (thymic stromal lymphopoietin)
- TXNIP (thioredoxin interacting protein)
- ZBTB1 (zinc finger and BTB domain containing 1)
